Organism: Rattus norvegicus
Source: PathWhiz, Enrichment Map gene sets
Note: members projected from human orthologs

Genes (20):
- Aco2 (aconitase 2)
- Cs (citrate synthase)
- Dhtkd1 (dehydrogenase E1 and transketolase domain containing 1)
- Dlat (dihydrolipoamide S-acetyltransferase)
- Dld (dihydrolipoamide dehydrogenase)
- Dlst (dihydrolipoamide S-succinyltransferase)
- Fh (fumarate hydratase)
- Idh3a (isocitrate dehydrogenase (NAD(+)) 3 catalytic subunit alpha)
- Idh3b (isocitrate dehydrogenase (NAD(+)) 3 non-catalytic subunit beta)
- Idh3g (isocitrate dehydrogenase (NAD(+)) 3 non-catalytic subunit gamma)
- Mdh1 (malate dehydrogenase 1)
- Mpc1 (mitochondrial pyruvate carrier 1)
- Pc (pyruvate carboxylase)
- Pdhb (pyruvate dehydrogenase E1 subunit beta)
- Sdha (succinate dehydrogenase complex flavoprotein subunit A)
- Sdhb (succinate dehydrogenase complex iron sulfur subunit B)
- Sdhc (succinate dehydrogenase complex subunit C)
- Sdhd (succinate dehydrogenase complex subunit D)
- Suclg1 (succinate-CoA ligase GDP/ADP-forming subunit alpha)
- Suclg2 (succinate-CoA ligase GDP-forming subunit beta)

Pathway: Mitochondrial Complex II Deficiency
Identifier: PW000524
